Organism: Mus musculus
Source: Gene Ontology annotations
Aspect: biological process
Evidence codes: IEA electronic annotation; ISO sequence orthology

Genes annotated directly (1):
- Trem2 (triggering receptor expressed on myeloid cells 2): involved in, IEA; ISO

GO term: positive regulation of CD40 signaling pathway
Any process that activates or increases the frequency, rate or extent of signaling via the CD40 signaling pathway.
Identifier: GO:2000350
Synonyms: positive regulation of CD40 signalling pathway
Parent terms: is a positive regulation of signal transduction; is a regulation of CD40 signaling pathway
Regulates: positively regulates CD40 signaling pathway
